Organism: Gallus gallus
Source: Gene Ontology annotations
Aspect: cellular component
Evidence codes: IBA biological aspect of ancestor; IEA electronic annotation; ISS sequence or structural similarity

Genes annotated directly (6):
- GRIN1: part of, IBA; IEA
- GRIN2A: part of, IEA
- GRIN2B: part of, ISS; IBA; IEA
- GRIN2C: part of, IBA; IEA
- GRIN3A: part of, IEA
- GRIN3B: part of, IEA

GO term: NMDA selective glutamate receptor complex
An assembly of four or five subunits which form a structure with an extracellular N-terminus and a large loop that together form the ligand binding domain. The C-terminus is intracellular. The ionotropic glutamate receptor complex itself acts as a ligand gated ion channel; on binding glutamate, charged ions pass through a channel in the center of the receptor complex. NMDA receptors are composed of assemblies of NR1 subunits (Figure 3) and NR2 subunits, which can be one of four separate gene products (NR2A-D). Expression of both subunits are required to form functional channels. The glutamate binding domain is formed at the junction of NR1 and NR2 subunits. NMDA receptors are permeable to calcium ions as well as being permeable to other ions. Thus NMDA receptor activation leads to a calcium influx into the post-synaptic cells, a signal thought to be crucial for the induction of NMDA-receptor dependent LTP and LTD.
Identifier: GO:0017146
Synonyms: N-methyl-D-aspartate selective glutamate receptor complex; NMDA-selective glutamate receptor
Parent terms: is a ionotropic glutamate receptor complex
